yolk sac parietal endoderm
Mus musculus, Alliance of Genome Resources curated wild-type expression

Identifier: EMAPA:35928
Parent terms: part of parietal endoderm; part of yolk sac endoderm
Aspect: anatomical structure

Genes expressed here (6):
- Pdgfb (platelet derived growth factor subunit B): (TS20, immunohistochemistry) PMID:7588258
- Ipp (IAP promoted placental gene): (TS21, northern) PMID:1905535
- Ceacam1 (CEA cell adhesion molecule 1): (TS17, immunohistochemistry) PMID:8896983
- Trim71 (tripartite motif-containing 71): (TS17, immunohistochemistry) PMID:20824311
- Sparc (secreted acidic cysteine rich glycoprotein): (TS20, northern) PMID:3384223
- Pdgfa (platelet derived growth factor, alpha): (TS20, immunohistochemistry) PMID:7588258
